saga
Homo sapiens, Harmonizome dataset GeneRIF Biological Term Annotations

Set type: biological term
Association: gene-biological term associations from literature-supported statements describing functions of genes
Measurement: association by literature curation

Genes (7):
- KAT2A (lysine acetyltransferase 2A)
- IL1A (interleukin 1 alpha)
- ATXN7L3 (ataxin 7 like 3)
- SIRT1 (sirtuin 1)
- USP22 (ubiquitin specific peptidase 22)
- KAT2B (lysine acetyltransferase 2B)
- ATXN7 (ataxin 7)
